# diacylglycerol catabolic process

Organism: Sus scrofa
Source: Gene Ontology annotations
Aspect: biological process
Evidence codes: IBA biological aspect of ancestor; IEA electronic annotation; ISS sequence or structural similarity

The chemical reactions and pathways resulting in the breakdown of diacylglycerol, a glyceride in which any two of the R groups (positions not specified) are acyl groups while the remaining R group can be either H or an alkyl group.

Genes annotated directly (4):
- DAGLA (diacylglycerol lipase alpha): involved in, IBA; IEA
- DGKD (diacylglycerol kinase delta): involved in, IEA
- LIPE (lipase E, hormone sensitive type): involved in, ISS
- LOC100623616 (arylacetamide deacetylase): involved in, IBA; IEA

Identifier: GO:0046340
Synonyms: diacylglycerol breakdown; diacylglycerol catabolism; diacylglycerol degradation; diglyceride catabolism
Parent terms: is a diacylglycerol metabolic process; is a acylglycerol catabolic process
